Organism: Aspergillus nidulans FGSC A4
Source: Gene Ontology annotations
Aspect: cellular component
Evidence codes: IEA electronic annotation

Genes annotated directly (1):
- ANIA_04272 (DNA repair protein RAD16): part of, IEA

GO term: nucleotide-excision repair factor 4 complex
One of several protein complexes involved in nucleotide-excision repair; possesses DNA damage recognition and DNA-dependent ATPase activities. In S. cerevisiae, it is composed of Rad7p and Rad16p.
Identifier: GO:0000113
Synonyms: NEF4 complex
Parent terms: is a nucleotide-excision repair complex
